Organism: Xenopus laevis
Source: Alliance of Genome Resources disease annotations
Evidence codes: IEA electronic annotation

Associated genes (2):
- smn1.L (survival of motor neuron 1 L homeolog): implicated via orthology, IEA based on SMN1 (Hsa)
- smn1.S (survival of motor neuron 1 S homeolog): implicated via orthology, IEA based on SMN1 (Hsa)

Disease: adult spinal muscular atrophy
A spinal muscular atrophy that is characterized by progressive muscular weakness and motor disability that typically presents in the third decade of life and has material basis in mutations in the SMN1 or SMN2 genes that are required for the survival of motor neurons.
Identifier: DOID:0050529
Synonyms: SMA4; spinal muscular atrophy 4; spinal muscular atrophy, adult form; spinal muscular atrophy, proximal, adult, autosomal recessive; spinal muscular atrophy, type IV
Parent terms: is a autosomal recessive disease; is a spinal muscular atrophy
